# ORC2 (origin recognition complex subunit 2) (part 2 of 3)

Organism: Homo sapiens
Source: TFLink, small- and large-scale evidence

Targets, continued:
GRAMD1A, GRAP2, GRB2, GRHL3, GRIPAP1, GRK1, GRK4, GRK6, GRWD1, GSDMD, GSDME, GSE1, GSK3A, GSKIP, GSR, GSS, GSTA4, GSTCD, GSTK1, GSTM2, GSTM4, GSTO1, GSTO2, GSTP1, GTF2A2,
GTF2B, GTF2E1, GTF2F2, GTF2H1, GTF2H2C, GTF2H4, GTF2H5, GTF2I, GTF3C1, GTF3C2, GTF3C3, GTF3C5, GTF3C6, GTPBP10, GTPBP2, GTPBP3, GTPBP4, GTPBP6, GTPBP8, GTSE1, GTSF1, GUCD1, GUF1, GUK1, GULP1,
GUSB, GVQW3, GXYLT1, GYPA, GYPB, GYPE, GYS1, GZF1, H1-2, H2AC11, H2AC21, H2AC25, H2AC4, H2AC6, H2AX, H2BC1, H2BC11, H2BC14, H2BC15, H2BC26, H2BC4, H2BC5, H2BC9, H3-3A, H3C1,
H4C1, H6PD, HAAO, HABP4, HACE1, HACL1, HACL2, HADH, HADHA, HADHB, HAGH, HAPSTR1, HARBI1, HARS1, HARS2, HASPIN, HAT1, HAUS1, HAUS3, HAUS4, HAUS5, HAUS6, HAUS8, HAX1, HBD,
HBE1, HBEGF, HBG2, HBP1, HBS1L, HBZ, HCCS, HCFC1R1, HCFC2, HCN3, HDAC1, HDAC3, HDAC4, HDAC5, HDAC6, HDAC7, HDAC8, HDGF, HDGFL2, HDHD2, HDIP1, HDLBP, HEATR1, HEATR5B, HEBP2,
HECTD1, HECTD2, HECTD3, HECTD4, HELB, HELQ, HEMGN, HEMK2, HEPACAM2, HEPH, HERC1, HERC3, HERPUD1, HERPUD2, HES1, HES4, HEXA, HEXB, HEXD, HEXIM1, HEXIM2, HEY2, HFM1, HGD, HGSNAT,
HHIP, HIBADH, HIBCH, HID1, HIF1A, HIF1AN, HIGD1A, HIGD2B, HIKESHI, HILPDA, HINT2, HINT3, HIPK1, HIPK3, HIRA, HIVEP3, HJURP, HJV, HK1, HLA-DMA, HLF, HLTF, HM13, HMBS, HMCN1,
HMG20B, HMGB1, HMGB2, HMGCL, HMGCR, HMGN1, HMGN2, HMGN3, HMGN4, HMGN5, HMGXB3, HMGXB4, HMOX2, HMX3, HNF4A, HNRNPA1, HNRNPA3, HNRNPAB, HNRNPC, HNRNPD, HNRNPDL, HNRNPF, HNRNPH1, HNRNPH3, HNRNPL,
HNRNPLL, HNRNPM, HNRNPR, HNRNPU, HNRNPUL1, HOMER1, HOMER2, HOMEZ, HOOK2, HOXB3, HOXB5, HOXB9, HOXC10, HOXC13, HOXC5, HP1BP3, HPF1, HPGD, HPN, HPS1, HPS3, HPS5, HPS6, HRAS, HROB,
HS1BP3, HS2ST1, HS3ST3A1, HSBP1, HSCB, HSD17B10, HSD17B11, HSD17B14, HSD17B4, HSD17B6, HSD17B8, HSDL1, HSDL2, HSF1, HSF2, HSF2BP, HSF4, HSP90AA1, HSPA13, HSPA1A, HSPA1B, HSPA1L, HSPA4L, HSPA5, HSPA6,
HSPA9, HSPB1, HSPB6, HSPBAP1, HSPG2, HSPH1, HTATIP2, HTD2, HTR3A, HTR5A, HTRA2, HTT, HUS1, HYAL2, HYCC1, HYCC2, HYKK, HYLS1, HYOU1, IARS1, IBA57, IBTK, ICA1, ICA1L, ICAM1,
ICAM2, ICAM3, ICAM4, ICE1, ICE2, ICMT, ID1, ID2, ID3, IDE, IDH1, IDH3A, IDH3B, IDH3G, IDI1, IDS, IDUA, IER2, IER3, IFI16, IFI35, IFI6, IFIH1, IFITM1, IFITM2,
IFRD1, IFRD2, IFT122, IFT140, IFT172, IFT20, IFT38, IFT46, IFT52, IFT54, IFT56, IFT70A, IFT70B, IFT80, IFTAP, IGBP1, IGF2BP1, IGF2BP3, IGFL4, IGLJ1, IGLV1-36, IGLV1-47, IGLV1-51, IGLV2-33, IGLV3-19,
IGLV3-32, IGLV6-57, IGLV9-49, IGSF11, IK, IKBIP, IKBKB, IKBKE, IKBKG, IKZF3, IKZF4, IKZF5, IL10, IL10RA, IL13RA1, IL15RA, IL17RA, IL17RC, IL18, IL18BP, IL18RAP, IL1R1, IL20RB, IL21R, IL23A,
IL34, IL40, IL4I1, IL5, IL6, IL6R, IL6ST, IL9R, ILF2, ILF3, ILK, ILKAP, ILRUN, IMMP1L, IMMT, IMPA1, IMPA2, IMPACT, IMPDH1, IMPDH2, INCENP, ING1, ING2, ING3, ING4,
INHA, INIP, INKA2, INO80, INO80B, INO80B-WBP1, INO80C, INO80D, INPP5B, INPP5E, INPP5F, INPP5K, INSIG1, INSIG2, INTS1, INTS10, INTS11, INTS12, INTS14, INTS2, INTS3, INTS4, INTS5, INTS6, INTS6L,
INTS7, INTU, IP6K1, IP6K2, IPMK, IPO11, IPO13, IPO4, IPO7, IPO8, IPO9, IPPK, IQCB1, IQCC, IQCN, IQGAP1, IQSEC1, IQSEC2, IQUB, IRF1, IRF2, IRF2BP1, IRF2BP2, IRF2BPL, IRF6,
IRF7, IRF9, IRGQ, ISCA1, ISCU, ISG15, ISG20, ISG20L2, ISL2, IST1, ISY1, ISYNA1, ITCH, ITFG1, ITFG2, ITGA2B, ITGA5, ITGAE, ITGAX, ITGB1, ITGB1BP1, ITGB1BP2, ITGB3, ITGB3BP, ITGB4,
ITGB5, ITGB8, ITIH4, ITK, ITLN2, ITPKC, ITPR1, ITPRID2, ITPRIP, ITSN1, IVNS1ABP, IZUMO1, IZUMO4, JADE1, JADE2, JAGN1, JAK1, JARID2, JMJD1C, JMJD4, JMJD7, JMJD8, JMY, JOSD2, JPT1,
JRKL, JSRP1, KANK2, KANSL1, KANSL2, KANSL3, KANTR, KARS1, KAT14, KAT5, KAT6A, KAT7, KAT8, KATNAL1, KATNAL2, KATNB1, KAZN, KBTBD2, KBTBD4, KBTBD6, KBTBD7, KBTBD8, KCMF1, KCNAB2, KCNC3,
KCND1, KCNE3, KCNH1, KCNH2, KCNH4, KCNH5, KCNIP2, KCNJ4, KCNK1, KCNN4, KCP, KCTD10, KCTD14, KCTD15, KCTD16, KCTD18, KCTD2, KCTD20, KCTD21, KCTD3, KCTD5, KCTD7, KCTD9, KDELR1, KDELR2,
KDF1, KDM1A, KDM1B, KDM2A, KDM2B, KDM3A, KDM3B, KDM4A, KDM4D, KDM5A, KDM5C, KDM6A, KDM7A, KDSR, KEAP1, KEL, KGD4, KHDC4, KHDRBS1, KHSRP, KIAA0232, KIAA0319L, KIAA0513, KIAA0586, KIAA0753,
KIAA1143, KIAA1328, KIAA1586, KIAA1958, KIAA2013, KICS2, KIF11, KIF14, KIF15, KIF16B, KIF18B, KIF1B, KIF20A, KIF20B, KIF21A, KIF21B, KIF22, KIF27, KIF2A, KIF2C, KIF3A, KIF3B, KIF9, KIFAP3, KIFBP,
KIFC1, KIFC3, KIN, KIRREL2, KLF1, KLF11, KLF13, KLF16, KLF5, KLHDC10, KLHDC3, KLHDC8A, KLHDC8B, KLHDC9, KLHL11, KLHL18, KLHL20, KLHL21, KLHL22, KLHL23, KLHL24, KLHL26, KLHL27, KLHL28, KLHL32,
KLHL36, KLHL41, KLHL42, KLHL5, KLHL7, KLK2, KLK8, KMT2B, KMT2C, KMT2E, KMT5A, KMT5C, KNL1, KNSTRN, KPNA1, KPNA2, KPNA3, KPNA5, KPNA6, KPNB1, KPTN, KRABD2, KRABD3, KRABD5, KRAS,
KRI1, KRIT1, KRR1, KRT15, KRT18, KRT8, KRTAP2-3, KRTAP2-4, KRTCAP2, KRTCAP3, KSR1, KTI12, KYAT1, KYAT3, L3MBTL1, L3MBTL2, LACTB2, LAMB1, LAMB3, LAMC1, LAMP1, LAMP2, LAMTOR1, LAMTOR3, LAMTOR5,
LANCL1, LANCL2, LAP3, LAPTM4A, LARP1, LARP7, LARS1, LARS2, LAS1L, LATS2, LBH, LBHD1, LBR, LCA5, LCA5L, LCLAT1, LCMT2, LCN2, LCOR, LCORL, LCP1, LCP2, LDB1, LDLR, LDLRAP1,
LEF1, LEKR1, LEMD2, LEMD3, LENG8, LEPR, LEPROT, LETM2, LGALS1, LGALS12, LGALS8, LGR4, LGR6, LIAS, LIAT1, LIFR, LIG1, LIG3, LIG4, LILRA1, LILRA2, LIMCH1, LIMD1, LIMK2, LIMS1,
LIN28B, LIN37, LIN54, LIN7C, LINS1, LIPT1, LIPT2, LIX1L, LLGL2, LLPH, LMAN2, LMAN2L, LMBR1, LMBR1L, LMBRD1, LMBRD2, LMF2, LMLN, LMNA, LMNB1, LMNB2, LMO1, LMO2, LMO4, LMTK2,
LNP1, LOC100505841, LOC441493, LOC730098, LONP1, LONP2, LONRF3, LPCAT2, LPCAT3, LPIN2, LPIN3, LRATD1, LRBA, LRCH3, LRFN4, LRG1, LRGUK, LRMDA, LRP10, LRP12, LRP2BP, LRP3, LRP5, LRR1, LRRC14,
LRRC20, LRRC23, LRRC27, LRRC28, LRRC37A3, LRRC40, LRRC41, LRRC45, LRRC46, LRRC47, LRRC56, LRRC58, LRRC59, LRRC61, LRRC63, LRRC7, LRRC71, LRRC8A, LRRC8B, LRRC8C, LRRFIP2, LRRIQ3, LRSAM1, LRTOMT, LSG1,
LSM10, LSM11, LSM14A, LSM4, LSM5, LSM6, LSM8, LTAP1, LTBP1, LTBP3, LTBP4, LTBR, LTK, LTO1, LTV1, LUC7L, LUC7L2, LUC7L3, LURAP1, LY6G5C, LY6G6F, LY9, LYAR, LYL1, LYN,
LYNX1, LYPD4, LYPLA1, LYRM1, LYRM2, LYRM7, LYRM9, LYSMD1, LYSMD3, LYST, LZTFL1, LZTR1, LZTS3, MACC1, MACF1, MACIR, MACO1, MACROD1, MAD1L1, MAD2L1, MAD2L1BP, MADCAM1, MADD, MAEA, MAF1,
MAFA, MAFF, MAFG, MAFK, MAGEA8, MAGEB1, MAGEB2, MAGI2, MAGIX, MAGOHB, MAGT1, MAIP1, MAJIN, MAK, MAK16, MALSU1, MAML1, MAML2, MAML3, MAMSTR, MAN1B1, MAN2A2, MAN2C1, MANBA, MANBAL,
MAP1B, MAP1LC3B, MAP1LC3B2, MAP1S, MAP2K1, MAP2K2, MAP2K5, MAP2K7, MAP3K10, MAP3K11, MAP3K12, MAP3K13, MAP3K14, MAP3K2, MAP3K20, MAP3K3, MAP3K4, MAP3K5, MAP3K6, MAP3K7, MAP4, MAP4K1, MAP4K3, MAP7, MAPDA,
MAPK1, MAPK13, MAPK14, MAPK6, MAPK7, MAPK8, MAPK8IP3, MAPK9, MAPKAP1, MAPKAPK3, MAPKAPK5, MAPRE2, MAPT, MARCHF2, MARCHF3, MARCHF8, MARF1, MARK2, MARK3, MARK4, MARS1, MASP2, MAST1, MAST2, MAST3,
MAST4, MASTL, MAT2B, MATCAP1, MATCAP2, MATR3, MAU2, MAZ, MBD1, MBD2, MBD4, MBD5, MBD6, MBIP, MBLAC1, MBLAC2, MBNL1, MBNL2, MBOAT7, MBTD1, MBTPS2, MCAM, MCAT, MCC, MCCC1,
MCCC2, MCEE, MCF2L2, MCFD2, MCIDAS, MCL1, MCM10, MCM2, MCM3, MCM3AP, MCM6, MCM7, MCM8, MCM9, MCMBP, MCOLN1, MCRIP1, MCRIP2, MCRS1, MCTP1, MCTS1, MCU, MCUR1, MDH2, MDK,
MDM2, MDN1, MDP1, MEA1, MEAK7, MECOM, MECR, MED1, MED10, MED12, MED14, MED15, MED17, MED18, MED20, MED21, MED22, MED24, MED25, MED26, MED27, MED28, MED30, MED31, MED4,
MED8, MEF2A, MEF2B, MEF2C, MEF2D, MEGF11, MEGF8, MEGF9, MEIOB, MEIS1, MEMO1, MEN1, MEPCE, MERTK, MESD, MESP2, METAP1, METAP1D, METAP2, METTL1, METTL14, METTL15, METTL16, METTL17, METTL18,
METTL25, METTL25B, METTL2A, METTL2B, METTL3, METTL4, METTL5, METTL8, METTL9, MEX3A, MEX3C, MFAP3, MFAP3L, MFAP4, MFF, MFGE8, MFN1, MFN2, MFSD1, MFSD11, MFSD12, MFSD6, MFSD8, MGAT1, MGAT2,
MGAT4B, MGAT5, MGST3, MIA3, MIB1, MIB2, MICAL2, MICALL1, MICB, MICOS10, MICOS10-NBL1, MICU1, MICU2, MID1IP1, MIDEAS, MIDN, MIF4GD, MIGA1, MIGA2, MILR1, MIMS1, MINDY1, MINDY3, MINDY4, MIPEP,
MIPOL1, MIS18BP1, MISFA, MISO1, MITD1, MITF, MIX23, MKKS, MKLN1, MKNK1, MKNK2, MKRN2, MKRN3, MKS1, MLEC, MLF1, MLF2, MLH1, MLH3, MLLT1, MLLT10, MLLT6, MLST8, MLX, MLXIP,
MLXIPL, MMAB, MMADHC, MMP19, MMRN2, MMS19, MMUT, MNAT1, MND1, MNS1, MNT, MOB1A, MOB3A, MOK, MON1A, MON1B, MON2, MORC2, MORC3, MORF4L1, MORF4L2, MORN1, MORN2, MORN4, MORN5,
MOSPD2, MOSPD3, MOV10L1, MPC1, MPC2, MPDU1, MPDZ, MPHOSPH10, MPHOSPH6, MPIG6B, MPLKIP, MPND, MPP1, MPPE1, MPRIP, MPV17, MPZ, MPZL1, MR1, MRFAP1L1, MRGBP, MRM1, MRM3, MRNIP, MROH8,
MRPL10, MRPL11, MRPL13, MRPL15, MRPL16, MRPL17, MRPL19, MRPL20, MRPL22, MRPL24, MRPL27, MRPL28, MRPL3, MRPL30, MRPL32, MRPL33, MRPL34, MRPL35, MRPL36, MRPL37, MRPL38, MRPL39, MRPL4, MRPL40, MRPL42,
MRPL44, MRPL45, MRPL46, MRPL47, MRPL48, MRPL49, MRPL50, MRPL51, MRPL52, MRPL53, MRPL54, MRPL55, MRPL57, MRPL58, MRPL9, MRPS10, MRPS11, MRPS14, MRPS15, MRPS16, MRPS17, MRPS18A, MRPS18B, MRPS18C, MRPS21,
MRPS22, MRPS24, MRPS25, MRPS27, MRPS28, MRPS30, MRPS31, MRPS35, MRPS6, MRPS7, MRPS9, MRS2, MRTFA, MRTFB, MS4A13, MS4A3, MS4A4E, MS4A6A, MSANTD3, MSANTD4, MSH3, MSH5, MSH6, MSI2, MSL3,
MSMO1, MSMP, MSRB1, MSRB2, MST1, MST1R, MSTO1, MT2A, MTA2, MTBP, MTCH1, MTCH2, MTCP1, MTDH, MTERF1, MTERF2, MTERF4, MTF2, MTFR1L, MTFR2, MTG1, MTG2, MTHFD2, MTHFD2L, MTHFR,
MTHFS, MTHFSD, MTIF2, MTIF3, MTLN, MTMR10, MTMR12, MTMR14, MTMR2, MTMR3, MTMR4, MTMR9, MTNAP1, MTO1, MTOR, MTPAP, MTPN, MTR, MTRES1, MTREX, MTSS1, MTURN, MTX1, MTX2, MUC1,
MUC3A, MUL1, MUS81, MVK, MXD1, MXD3, MXI1, MYADM, MYB, MYBBP1A, MYBPHL, MYCBP2, MYDGF, MYG1, MYH7B, MYH9, MYL11, MYL12A, MYL4, MYL5, MYL6B, MYLK, MYLK3, MYNN, MYO15B,
MYO18A, MYO18B, MYO19, MYO1B, MYO1C, MYO1H, MYO5B, MYO6, MYO9B, MYOM1, MYOM2, MYORG, MYPOP, MYSM1, MZT1, MZT2A, MZT2B, N4BP1, N4BP2, N4BP2L2, N4BP3, NAA15, NAA16, NAA20, NAA25,
NAA38, NAA50, NAB2, NABP2, NACA, NACC1, NADK, NAE1, NAGA, NAGLU, NAGPA, NAIF1, NANOS3, NANS, NAP1L1, NAP1L5, NAPA, NAPB, NAPEPLD, NAPG, NAPRT, NARS2, NAT1, NAT10, NAT9,
NAV2, NAXE, NBEAL1, NBN, NBPF1, NBR1, NCAPD2, NCAPD3, NCAPG2, NCAPH, NCAPH2, NCBP1, NCBP2, NCBP2AS2, NCBP3, NCDN, NCEH1, NCK2, NCKAP1, NCKAP1L, NCKAP5L, NCOA2, NCOA3, NCOA4, NCOA5,
NCOA6, NCOA7, NCOR1, NCOR2, NCR3LG1, NCSTN, NDC1, NDC80, NDE1, NDEL1, NDOR1, NDRG2, NDRG3, NDST2, NDUFA12, NDUFA13, NDUFA2, NDUFA3, NDUFA5, NDUFA6, NDUFA8, NDUFA9, NDUFAF1, NDUFAF4, NDUFAF5,
NDUFAF6, NDUFAF7, NDUFAF8, NDUFB1, NDUFB10, NDUFB3, NDUFB4, NDUFB5, NDUFB6, NDUFB7, NDUFB9, NDUFC1, NDUFC2, NDUFC2-KCTD14, NDUFS1, NDUFS2, NDUFS3, NDUFS4, NDUFS6, NDUFS7, NDUFV1, NDUFV2, NDUFV3, NEB, NEBL,
NECAB2, NECAB3, NECAP1, NEDD1, NEDD4L, NEDD9, NEIL2, NEIL3, NEK1, NEK6, NEK7, NEK8, NEK9, NELFE, NEMF, NEMP1, NENF, NET1, NEU1, NEU3, NEURL2, NEURL4, NF1, NFAT5, NFATC2,
NFATC2IP, NFATC3, NFE2, NFE2L1, NFE2L2, NFIA, NFIC, NFIL3, NFIX, NFKB1, NFKB2, NFKBIA, NFKBIB, NFKBID, NFKBIL1, NFKBIZ, NFU1, NFX1, NFYB, NFYC, NGDN, NGLY1, NGRN, NHEJ1, NHERF1,
NHP2, NIBAN1, NIBAN3, NIF3L1, NIFK, NIP7, NIPBL, NIPSNAP1, NIPSNAP2, NIT1, NKAPD1, NKIRAS1, NKPD1, NKRF, NKTR, NKX3-2, NLE1, NLGN2, NLK, NLN, NLRX1, NMD3, NME7, NMNAT3, NMRAL1,
NMT1, NNMT, NNT, NOA1, NOB1, NOC2L, NOC4L, NOL10, NOL11, NOL4L, NOL6, NOL7, NOL8, NOL9, NOLC1, NOM1, NONO, NOP10, NOP14, NOP2, NOP53, NOP58, NOPCHAP1, NOS3, NOSIP,
NOSTRIN, NOTCH1, NOTUM, NOX1, NOXO1, NPAS1, NPAS4, NPAT, NPC1, NPHP1, NPHP4, NPHS1, NPL, NPLOC4, NPM3, NPR3, NPRL3, NPTN, NPY1R, NQO2, NR0B2, NR1H2, NR2C1, NR2C2, NR2C2AP,
NR2F2, NR3C1, NR4A1, NR4A2, NR6A1, NRAS, NRBP1, NRDC, NRF1, NRG4, NRIP1, NRL, NRM, NRROS, NRSN2, NRXN1, NSA2, NSD2, NSD3, NSFL1C, NSL1, NSMAF, NSMCE3, NSMF, NSRP1,
NSUN2, NSUN3, NSUN4, NSUN5, NSUN6, NT5C, NT5C3A, NT5DC1, NT5DC2, NTAN1, NTAQ1, NTHL1, NTPCR, NUB1, NUBP1, NUBP2, NUBPL, NUCB1, NUCB2, NUCKS1, NUDC, NUDCD1, NUDT13, NUDT16, NUDT16L1,
NUDT17, NUDT2, NUDT3, NUDT4, NUDT4B, NUDT5, NUDT6, NUDT9, NUF2, NUFIP2, NUMA1, NUMB, NUMBL, NUP107, NUP133, NUP153, NUP155, NUP188, NUP205, NUP210, NUP210L, NUP214, NUP35, NUP42, NUP43,
NUP50, NUP54, NUP58, NUP93, NUS1, NUTM1, NVL, NXF1, NXT2, NYAP1, OAT, OAZ1, OAZ3, OBSL1, OCA2, OCEL1, OCIAD1, OCIAD2, OCRL, ODAD1, ODAD3, ODAD4, OFD1, OGA, OGFOD2,
OGFOD3, OGG1, OGT, OLA1, OLFM2, OMA1, OPA1, OPTN, OR51B5, ORC1, ORC3, ORC4, ORC5, ORC6, ORMDL1, ORMDL3, OS9, OSBP, OSBP2, OSBPL11, OSBPL2, OSBPL3, OSBPL7, OSBPL9, OSCAR,
OSER1, OSGEPL1, OSGIN1, OSGIN2, OSR2, OSTC, OSTM1, OTUB1, OTUB2, OTUD1, OTUD3, OTUD4, OTUD5, OTUD6B, OTUD7B, OTULIN, OVCA2, OXA1L, OXLD1, OXNAD1, OXSM, P2RX1, P2RX4, P2RX6, P4HA2,
P4HB, P4HTM, PA2G4, PAAT, PABIR1, PABIR2, PABIR3, PABPC1, PABPC4, PACC1, PACRG, PACRGL, PACSIN2, PADI4, PAFAH1B3, PAFAH2, PAGR1, PAIP1, PAIP2, PAIP2B, PAK1, PAK2, PAK4, PALB2, PALM,
PALM3, PALS2, PAM16, PAN2, PANK1, PANK2, PANK3, PANX1, PANX2, PAOX, PAPOLA, PAPOLG, PAPSS1, PAPSS2, PAQR3, PAQR4, PAQR8, PARD6A, PARG, PARK7, PARL, PARN, PARP1, PARP11, PARP14,
PARP16, PARP2, PARP6, PARS2, PATL1, PAX6, PAX8, PAXBP1, PBK, PBLD, PBX1, PBX2, PBX4, PC, PCBD1, PCBP2, PCCA, PCCB, PCDH1, PCDH9, PCED1B, PCGF1, PCGF3, PCGF5, PCID2,
PCK1, PCLAF, PCM1, PCMTD1, PCNA, PCNP, PCNX3, PCNX4, PCOLCE, PCSK7, PCSK9, PCTP, PCYOX1L, PCYT1A, PDAP1, PDCD10, PDCD11, PDCD2L, PDCD5, PDCD6, PDCD6IP, PDCL, PDCL3, PDE12, PDE1B,
PDE3B, PDE4A, PDE6D, PDE7A, PDF, PDGFRB, PDHA1, PDHX, PDIA4, PDIA5, PDIA6, PDIK1L, PDLIM1, PDLIM3, PDLIM4, PDLIM5, PDLIM7, PDP1, PDPK1, PDPR, PDRG1, PDS5A, PDS5B, PDSS1, PDSS2,
PDXDC1, PDXK, PDXP, PDZK1, PEAR1, PEF1, PELI1, PEPD, PER1, PER3, PES1, PET100, PET117, PEX1, PEX11G, PEX12, PEX14, PEX16, PEX19, PEX2, PEX26, PEX3, PFAS, PFDN1, PFDN2,
PFDN4, PFDN6, PFKFB3, PFKFB4, PFKM, PFKP, PGAM1, PGAM5, PGAP2, PGAP3, PGAP4, PGBD1, PGBD2, PGBD3, PGBD4, PGC, PGD, PGGT1B, PGM2, PGM2L1, PGM3, PGPEP1, PGRMC2, PHACTR1, PHACTR2,
PHACTR4, PHAF1, PHAX, PHB1, PHB2, PHC2, PHC3, PHF1, PHF10, PHF12, PHF13, PHF14, PHF19, PHF20L1, PHF21A, PHF23, PHF5A, PHF6, PHF7, PHIP, PHKA2, PHKB, PHKG1, PHKG2, PHLDA1,
PHLDB1, PHLPP1, PHOSPHO2, PHPT1, PHRF1, PHTF1, PHYH, PHYHIP, PI16, PI4K2A, PI4KA, PI4KB, PIAS1, PIAS2, PIAS3, PIAS4, PIBF1, PIDD1, PIGB, PIGBOS1, PIGC, PIGF, PIGG, PIGK, PIGL,
PIGM, PIGO, PIGP, PIGQ, PIGS, PIGT, PIGU, PIGV, PIGX, PIGZ, PIH1D1, PIH1D2, PIK3AP1, PIK3C2A, PIK3C3, PIK3CA, PIK3IP1, PIK3R1, PIK3R2, PIKFYVE, PIM1, PIM2, PIN1, PIN4, PINX1,
PIP4K2B, PIP4K2C, PIP4P1, PIP4P2, PIP5K1A, PIP5K1B, PIP5K1C, PIPOX, PIR, PISD, PITHD1, PITPNB, PITRM1, PITX1, PIWIL4, PJA2, PJVK, PKD1, PKD1L2, PKIB, PKLR, PKM, PKMYT1, PKN1, PKN2,
PKNOX1, PKP3, PLA2G12A, PLA2G4B, PLA2G4C, PLA2G6, PLAAT3, PLAAT5, PLAC9, PLAG1, PLAGL1, PLAGL2, PLAT, PLAU, PLAUR, PLBD2, PLCD1, PLCG2, PLCH1, PLCXD1, PLD1, PLD3, PLD6, PLEKHA3, PLEKHA6,
PLEKHA8, PLEKHB2, PLEKHF2, PLEKHG2, PLEKHG4, PLEKHG5, PLEKHH3, PLEKHM3, PLIN3, PLK1, PLK3, PLLP, PLOD1, PLOD3, PLPBP, PLRG1, PLSCR1, PLSCR2, PLTP, PLVAP, PLXDC1, PLXNA2, PLXNB3, PLXNC1, PMAIP1,
PMEL, PML, PMM1, PMM2, PMPCB, PMS1, PMVK, PNISR, PNKD, PNKP, PNMA1, PNMT, PNN, PNO1, PNP, PNPLA1, PNPLA6, PNPLA8, PNPO, PNPT1, PNRC1, PNRC2, POC1A, POC1B, POC1B-GALNT4,
POFUT1, POFUT2, POFUT3, POGK, POGLUT2, POGZ, POLA1, POLA2, POLD1, POLD2, POLD3, POLD4, POLDIP3, POLE, POLE2, POLE3, POLE4, POLH, POLI, POLK, POLL, POLN, POLQ, POLR1A, POLR1E,
POLR1F, POLR1G, POLR1H, POLR2A, POLR2B, POLR2C, POLR2E, POLR2G, POLR2I, POLR2K, POLR2L, POLR2M, POLR3A, POLR3B, POLR3E, POLR3G, POLR3GL, POLR3H, POLR3K, POLRMT, POM121, POM121C, POMGNT1, POMGNT2, POMT1,
PON2, POP1, POP4, POP5, POP7, POR, POT1, POU2F1, POU3F2, POU6F1, PPA1, PPA2, PPAN, PPARD, PPCDC, PPCS, PPFIA1, PPFIA3, PPFIA4, PPFIBP1, PPFIBP2, PPHLN1, PPIA, PPIB, PPIE,
PPIG, PPIH, PPIL1, PPIL3, PPIL6, PPIP5K2, PPM1A, PPM1E, PPM1F, PPM1G, PPM1H, PPM1J, PPM1L, PPME1, PPOX, PPP1CC, PPP1R10, PPP1R12A, PPP1R12B, PPP1R12C, PPP1R13L, PPP1R14B, PPP1R15A, PPP1R15B, PPP1R16B,
PPP1R18, PPP1R2, PPP1R21, PPP1R35, PPP1R37, PPP1R3B, PPP1R3D, PPP1R3E, PPP1R3F, PPP1R42, PPP1R8, PPP2CA, PPP2CB, PPP2R1B, PPP2R2A, PPP2R3C, PPP2R5A, PPP2R5B, PPP2R5C, PPP2R5D, PPP2R5E, PPP3CB, PPP3CC, PPP3R1, PPP4R3A,
PPP6C, PPP6R1, PPP6R2, PPP6R3, PPRC1, PPT1, PPT2, PPWD1, PRADC1, PRAME, PRC1, PRCP, PRDM1, PRDM10, PRDM11, PRDM15, PRDM2, PRDM4, PRDX1, PRDX2, PRDX4, PRDX6, PRELID1, PRELID2, PRELID3A,
PREX1, PRG2, PRH1, PRICKLE1, PRICKLE3, PRICKLE4, PRIM1, PRIM2, PRIMPOL, PRKAA1, PRKAB1, PRKAB2, PRKACA, PRKACB, PRKAR1A, PRKAR2B, PRKCE, PRKCH, PRKCSH, PRKCZ, PRKD1, PRKD2, PRKD3, PRKN, PRKRA,
PRKRIP1, PRMT1, PRMT2, PRMT3, PRMT7, PRMT9, PRNP, PROCA1, PROCR, PROKR1, PRORP, PROS1, PROSER3, PRP4K, PRPF18, PRPF19, PRPF3, PRPF31, PRPF38A, PRPF39, PRPF4, PRPF40A, PRPF40B, PRPF6, PRPF8,
PRPS1, PRPSAP1, PRPSAP2, PRR13, PRR14L, PRR16, PRR4, PRR5, PRRC1, PRRC2A, PRRC2C, PRRG2, PRRT1, PRRT2, PRSS16, PRSS35, PRUNE1, PRX, PRXL2B, PSAP, PSAT1, PSD, PSD4, PSENEN, PSIP1,
PSMA1, PSMA2, PSMA4, PSMA5, PSMA6, PSMB1, PSMB3, PSMB4, PSMB6, PSMB7, PSMB8, PSMB9, PSMC1, PSMC2, PSMC3, PSMC3IP, PSMC4, PSMC5, PSMD1, PSMD10, PSMD11, PSMD12, PSMD13, PSMD14, PSMD2,
PSMD3, PSMD4, PSMD5, PSMD6, PSMD7, PSMD8, PSMD9, PSME3, PSME3IP1, PSME4, PSMF1, PSMG1, PSMG2, PSMG4, PSPC1, PSPH, PSRC1, PSTK, PSTPIP2, PTAR1, PTBP1, PTBP3, PTCD1, PTCD2, PTCD3,
PTCH1, PTDSS2, PTEN, PTER, PTGDS, PTGER3, PTGES2, PTGES3L, PTGFRN, PTGR1, PTGR2, PTGS1, PTHLH, PTK2, PTK2B, PTMA, PTMS, PTP4A1, PTP4A2, PTPA, PTPDC1, PTPMT1, PTPN12, PTPN18, PTPN2,
PTPN21, PTPN23, PTPN4, PTPN6, PTPN7, PTPN9, PTPRF, PTPRH, PTPRS, PTRH1, PTRH2, PTS, PTTG1, PTTG1IP, PUF60, PUM2, PUM3, PURA, PURB, PURG, PUS7L, PWP1, PWWP2A, PWWP3A, PXK,
PXMP2, PXMP4, PXN, PXT1, PXYLP1, PYGB, PYGM, PYGO2, PYROXD1, PYROXD2, QKI, QRICH1, QSER1, QSOX1, QTGAL, QTMAN, QTRT1, R3HCC1, R3HCC1L, R3HDM2, RAB11A, RAB12, RAB13, RAB18, RAB1A,
RAB1B, RAB21, RAB23, RAB24, RAB27A, RAB28, RAB29, RAB2A, RAB2B, RAB30, RAB31, RAB32, RAB33B, RAB34, RAB36, RAB3B, RAB3D, RAB3GAP2, RAB3IL1, RAB40B, RAB42, RAB4A, RAB4B, RAB5A, RAB5B,
RAB5C, RAB5IF, RAB6A, RAB7A, RAB8A, RAB8B, RABAC1, RABEP2, RABEPK, RABGAP1, RABGAP1L, RABGEF1, RABGGTA, RABGGTB, RABL3, RAC1, RAC2, RACGAP1, RAD18, RAD21, RAD23A, RAD23B, RAD50, RAD51, RAD51AP2,
RAD51C, RAD52, RAD54B, RAD54L, RAD9A, RAD9B, RAE1, RAF1, RAI14, RALB, RALBP1, RALGAPB, RALGDS, RALY, RAMAC, RAN, RANBP1, RANBP10, RANBP2, RANBP3, RANBP6, RANGAP1, RAP1B, RAP1GAP, RAP1GDS1,
RAP2A, RAP2B, RAP2C, RARA, RARS1, RARS2, RASA1, RASAL1, RASGRP2, RASGRP3, RASGRP4, RASIP1, RASSF1, RASSF4, RASSF5, RAVER2, RB1CC1, RBAK, RBAK-RBAKDN, RBBP4, RBBP5, RBBP6, RBBP7, RBBP8, RBFA,
RBIS, RBKS, RBL1, RBM12B, RBM15, RBM17, RBM19, RBM22, RBM23, RBM25, RBM26, RBM27, RBM28, RBM3, RBM33, RBM34, RBM39, RBM42, RBM43, RBM45, RBM47, RBM48, RBM5, RBM6, RBM7,
RBMX, RBMX2, RBMXL1, RBP5, RBPJ, RC3H1, RC3H2, RCAN3, RCC1, RCCD1, RCE1, RCHY1, RCN2, RCOR3, RDH10, RDH11, RDH13, RDH14, RDM1, RECQL, RECQL4, RECQL5, REDIC1, REEP2, REEP3
